# ILK

Organism: Homo sapiens
Source: Harmonizome dataset KEA Substrates of Kinases
Set type: kinase
Association: substrate-kinase associations from low-throughput or high-throughput phosphoproteomics data
Measurement: association by data aggregation

integrin-linked kinase. This gene encodes a protein with a kinase-like domain and four ankyrin-like repeats. The encoded protein associates at the cell membrane with the cytoplasmic domain of beta integrins, where it regulates integrin-mediated signal transduction. Activity of this protein is important in the epithelial to mesenchymal transition, and over-expression of this gene is implicated in tumor growth and metastasis. Alternative splicing results in multiple transcript variants. [provided by RefSeq, Jun 2013] (NCBI Entrez Gene Database, 3611)

Genes (13):
AKT1, AKT2, AKT3, CASP8, CASP9, GSK3A, ILK, MYL12B, NACA, PPP1R12A, PPP1R14A, PPP1R14B, PPP1R14C

Link: http://www.ncbi.nlm.nih.gov/gene/3611
